# ZNF581 (zinc finger protein 581)

Organism: Homo sapiens
Source: ChEA3 tissue library, heart
Content: genes co-expressed with the factor in samples of this tissue

Co-expressed genes (300):
RPL8, SNRPB, RTN4R, SNRPA, CLDN6, CAPG, CNIH2, FBL, PHF13, KREMEN2, RCE1, LSR, SULT4A1, NPM3, PALM3, ARHGEF16, CRMP1, FBXO2, RPS2, SEPHS1, IMPDH2, ANKRD24, NLE1, TCF3, RPS6KA1,
DBNDD1, TOP1MT, PSRC1, AEN, NPAS1, KLF16, FKBP1B, ACTG1, CRYBG2, ELMO3, RAB38, FAM131B, LMTK3, LSM2, PKMYT1, ADGRG5, BCL2L12, UNC5A, LPAR2, TRIM28, EPHA1, ACD, AP1M2, CLDN3, RNASEH2A,
VSIG10L, CRB3, CARMIL2, SUSD3, BBC3, RASSF7, ZNF165, TMEM132D, TKT, KRTCAP3, CAD, ETV4, MATK, SPINT1, GPR143, CDC20, RHOV, FBXL16, ZMYND19, THOC6, PRELID1, NACC1, CDC42BPG, TEDC2, EPHX3,
GRB7, DENND1C, CLDN7, SLC4A11, NYAP1, RPS18, KLHL17, STXBP2, SF3A2, KCNQ2, KDF1, TRIP6, SYNGR3, HSD17B14, TMEM125, MAP1S, SNCB, EFNA3, TRAF7, DPEP3, GPC2, RCC2, HTR2C, BRSK2, PES1,
PRSS8, RRP9, WDR5, ENO2, NUDT1, AKR1A1, CCNE1, LYPLA2, C19orf84, PDE6G, PKP3, CKMT1A, SSC4D, ALYREF, CBLC, ABRACL, EFNA4, XKR8, RPL12, LARGE2, CPSF4, EEF1A1P6, CERS1, SLC25A22, PRKCG,
FOXH1, C8orf58, CCDC137, KIF21B, METTL27, SPATC1L, TTLL12, FCHO1, EEF1A1, CNPY3, STX3, GAL3ST1, CYP2S1, PAFAH1B3, CDCA5, SMIM24, ANO9, PIPOX, CCDC120, SLC2A1, RTBDN, NUDT10, AC104131.1, GRIK5, VARS1,
GSTP1, RPL29, NLRP2, CILP2, NELFA, GUCA1A, UTP18, TRAF2, HMGA1, CA11, CHEK2, CORO1B, BOD1, CPNE9, EEF1A1P17, LRRC61, CKMT1B, FOXA3, BAX, RASAL1, SLC39A1, DCAF15, RPL18, RCOR2, DDIT4,
SAE1, RP11-104D3.2, ECEL1, POU3F1, PODXL2, C1QL2, APRT, SLC5A6, FSCN1, POLDIP3, WDR45B, SOX15, TMEM9, FGF4, CHTF18, HMGB3, STX1B, LMNB2, TERT, MAPK7, TRAPPC6A, SSRP1, BRSK1, POC1A, PYCARD,
RNF44, RPL10A, LLNLF-173C4.2, VAV2, VRTN, CARMIL3, KCND1, ZFP42, IPO4, KPTN, CTDP1, GNG4, TCERG1L, MCM7, WDR18, EIF4EBP1, RPS17, GNPDA1, GGCT, RPLP0, ERCC2, LLGL2, RPS5, BLMH, PCGF2,
RPS12, KDM2B, LRRC42, MAD2L2, TUBB2B, SLC75A1, GABRQ, REXO4, ZNF48, GABRA5, PFN1, GTF2H4, C11orf98, UBE2C, PRKCZ, PRXL2B, CD164L2, KLK8, GTPBP3, NOB1, PTPRN, TMEFF1, SLC26A6, EEF1A1P12, FGFR4,
PKM, CACNG7, FNDC11, EIF3D, C1orf94, GET4, NKX1-2, DDX41, PYY, KIF5A, LIG1, RAB34, EEF2, LHFPL4, GSTZ1, SARS2, SCAMP5, PPP4C, PRKCSH, NIPSNAP1, PIF1, GAREM2, POLR1D, MEX3D, RUVBL1,
TUBB3, PAK1, GAPDHP63, CDC20P1, EEF1A1P7, MAGED4B, MTFP1, SV2A, DHX34, HPDL, EHMT2, P2RX2, CORO2A, R3HDM4, UBE2S, KMT5C, SMARCB1, BYSL, RBM46, PHF21B, CDH1, GRM4, RPL18A, ST14, ZIC2
